microRNA set: retina development in camera-type eye (GO:0060041)
Species: Homo sapiens
Database: miEAA, GO Annotations indirect mature

microRNAs (380):
hsa-miR-4786-3p, hsa-miR-5787, hsa-miR-4283, hsa-miR-6499-3p, hsa-miR-1587, hsa-miR-6787-5p, hsa-miR-125a-3p, hsa-miR-4498, hsa-miR-4266, hsa-miR-557, hsa-miR-503-5p, hsa-miR-3620-5p, hsa-miR-451b, hsa-miR-936, hsa-miR-4271, hsa-miR-2110, hsa-miR-92a-3p, hsa-miR-454-3p, hsa-miR-892c-3p, hsa-miR-4656, hsa-miR-497-5p, hsa-miR-5690, hsa-miR-6814-3p, hsa-miR-4680-5p, hsa-miR-4664-5p,
hsa-miR-20b-3p, hsa-miR-7845-5p, hsa-miR-548d-3p, hsa-miR-8089, hsa-miR-484, hsa-miR-4772-3p, hsa-miR-127-3p, hsa-miR-23a-3p, hsa-miR-5002-5p, hsa-miR-374c-5p, hsa-miR-3187-3p, hsa-miR-4322, hsa-miR-6843-3p, hsa-miR-4467, hsa-miR-640, hsa-miR-548bb-3p, hsa-miR-4524a-5p, hsa-miR-7160-5p, hsa-miR-548n, hsa-miR-495-3p, hsa-miR-4425, hsa-miR-6793-5p, hsa-miR-623, hsa-miR-196a-5p, hsa-miR-634,
hsa-miR-548ay-3p, hsa-miR-6890-3p, hsa-miR-23a-5p, hsa-miR-4667-5p, hsa-miR-1271-3p, hsa-miR-592, hsa-miR-181b-2-3p, hsa-miR-3692-5p, hsa-miR-6889-3p, hsa-miR-6722-3p, hsa-miR-1281, hsa-miR-616-5p, hsa-miR-5196-3p, hsa-miR-8087, hsa-miR-620, hsa-miR-3606-3p, hsa-miR-6848-3p, hsa-miR-6805-3p, hsa-miR-548j-3p, hsa-miR-7161-5p, hsa-miR-329-5p, hsa-miR-214-5p, hsa-miR-548o-3p, hsa-miR-374b-3p, hsa-miR-6502-5p,
hsa-miR-4676-3p, hsa-miR-4701-5p, hsa-miR-7157-3p, hsa-miR-6770-5p, hsa-miR-524-3p, hsa-miR-585-3p, hsa-miR-564, hsa-miR-455-3p, hsa-miR-5589-5p, hsa-miR-5189-3p, hsa-miR-7107-5p, hsa-miR-4439, hsa-miR-15b-5p, hsa-miR-6829-5p, hsa-miR-6787-3p, hsa-miR-550a-3-5p, hsa-miR-6767-3p, hsa-miR-199a-5p, hsa-miR-376a-5p, hsa-miR-371a-5p, hsa-miR-1268b, hsa-miR-4475, hsa-miR-4257, hsa-miR-548u, hsa-miR-486-3p,
hsa-miR-3973, hsa-miR-202-5p, hsa-miR-186-3p, hsa-miR-150-5p, hsa-miR-5691, hsa-miR-6853-5p, hsa-miR-3151-5p, hsa-miR-101-5p, hsa-miR-206, hsa-miR-4691-5p, hsa-miR-3194-3p, hsa-miR-3675-3p, hsa-miR-3678-3p, hsa-miR-1908-5p, hsa-miR-4311, hsa-miR-3670, hsa-miR-605-3p, hsa-miR-136-5p, hsa-miR-181b-3p, hsa-miR-4752, hsa-miR-519d-5p, hsa-miR-4708-3p, hsa-miR-548s, hsa-miR-124-3p, hsa-miR-17-5p,
hsa-miR-140-3p, hsa-miR-1304-3p, hsa-miR-25-5p, hsa-miR-5100, hsa-miR-4635, hsa-miR-3186-3p, hsa-miR-7111-3p, hsa-miR-1246, hsa-miR-507, hsa-miR-548l, hsa-miR-1227-5p, hsa-miR-3147, hsa-miR-653-3p, hsa-miR-7162-3p, hsa-miR-211-5p, hsa-miR-34a-5p, hsa-miR-5186, hsa-miR-143-5p, hsa-miR-519e-5p, hsa-miR-372-5p, hsa-miR-99a-5p, hsa-miR-1301-5p, hsa-miR-4793-5p, hsa-miR-34c-5p, hsa-miR-6838-5p,
hsa-miR-3121-3p, hsa-miR-4675, hsa-miR-627-3p, hsa-miR-6813-3p, hsa-miR-105-5p, hsa-miR-3934-5p, hsa-miR-4480, hsa-miR-762, hsa-miR-1245b-3p, hsa-miR-185-3p, hsa-miR-338-5p, hsa-miR-4767, hsa-miR-6872-5p, hsa-miR-6132, hsa-miR-98-5p, hsa-miR-759, hsa-miR-20b-5p, hsa-miR-6516-5p, hsa-miR-3714, hsa-miR-3622b-3p, hsa-miR-101-3p, hsa-miR-4420, hsa-miR-340-5p, hsa-miR-4755-5p, hsa-miR-378a-5p,
hsa-miR-615-3p, hsa-miR-4505, hsa-miR-7977, hsa-miR-23b-5p, hsa-miR-449a, hsa-miR-764, hsa-miR-877-3p, hsa-miR-5701, hsa-miR-6821-5p, hsa-miR-548z, hsa-miR-369-3p, hsa-miR-548at-3p, hsa-miR-383-3p, hsa-miR-128-1-5p, hsa-miR-4284, hsa-miR-520h, hsa-miR-5187-5p, hsa-miR-3136-5p, hsa-miR-4779, hsa-miR-6131, hsa-miR-4649-3p, hsa-miR-655-3p, hsa-miR-4699-3p, hsa-miR-506-3p, hsa-miR-6771-3p,
hsa-miR-524-5p, hsa-miR-548ae-3p, hsa-miR-6857-5p, hsa-miR-449b-5p, hsa-miR-2467-3p, hsa-miR-219a-5p, hsa-miR-103a-3p, hsa-miR-548ah-3p, hsa-miR-6833-5p, hsa-let-7e-5p, hsa-miR-548ao-3p, hsa-miR-342-5p, hsa-miR-138-5p, hsa-miR-1323, hsa-miR-558, hsa-miR-374a-5p, hsa-miR-6796-3p, hsa-miR-373-5p, hsa-miR-6780b-5p, hsa-miR-4700-5p, hsa-miR-548c-3p, hsa-miR-3692-3p, hsa-miR-548aj-3p, hsa-miR-1205, hsa-miR-5196-5p,
hsa-miR-4741, hsa-miR-20a-5p, hsa-miR-711, hsa-miR-4723-3p, hsa-miR-4800-5p, hsa-miR-192-5p, hsa-miR-4668-5p, hsa-miR-24-3p, hsa-miR-588, hsa-miR-215-5p, hsa-miR-149-5p, hsa-miR-663a, hsa-miR-6514-3p, hsa-miR-584-3p, hsa-miR-515-5p, hsa-miR-519d-3p, hsa-miR-4683, hsa-miR-450b-5p, hsa-miR-1909-3p, hsa-miR-744-5p, hsa-miR-3119, hsa-miR-548aq-3p, hsa-miR-1268a, hsa-miR-7112-5p, hsa-miR-4282,
hsa-miR-140-5p, hsa-miR-6505-5p, hsa-miR-6778-3p, hsa-miR-4265, hsa-miR-6821-3p, hsa-miR-3196, hsa-miR-145-5p, hsa-miR-6765-3p, hsa-miR-16-5p, hsa-miR-1909-5p, hsa-miR-544a, hsa-miR-371b-5p, hsa-miR-550a-5p, hsa-miR-93-5p, hsa-miR-4731-5p, hsa-miR-3910, hsa-miR-3942-3p, hsa-miR-6765-5p, hsa-miR-6816-5p, hsa-miR-4255, hsa-miR-5002-3p, hsa-miR-4684-5p, hsa-miR-545-5p, hsa-miR-212-5p, hsa-miR-520g-3p,
hsa-miR-4462, hsa-miR-548x-3p, hsa-miR-452-5p, hsa-miR-6737-3p, hsa-miR-4296, hsa-miR-1322, hsa-miR-4450, hsa-miR-665, hsa-miR-130b-3p, hsa-miR-221-3p, hsa-miR-3138, hsa-miR-424-5p, hsa-miR-194-3p, hsa-miR-548h-3p, hsa-miR-3148, hsa-miR-4260, hsa-miR-873-5p, hsa-miR-4486, hsa-miR-6507-3p, hsa-miR-362-3p, hsa-miR-4695-5p, hsa-miR-6790-3p, hsa-miR-7515, hsa-miR-5006-3p, hsa-miR-4446-5p,
hsa-miR-6847-3p, hsa-miR-6878-3p, hsa-miR-3689d, hsa-miR-6744-3p, hsa-miR-9500, hsa-miR-26b-5p, hsa-miR-3180-3p, hsa-miR-92b-3p, hsa-miR-6820-5p, hsa-miR-1224-3p, hsa-miR-548ac, hsa-miR-6851-5p, hsa-miR-513c-3p, hsa-miR-4537, hsa-miR-646, hsa-miR-4782-3p, hsa-miR-3944-5p, hsa-miR-155-5p, hsa-miR-3622a-3p, hsa-miR-4435, hsa-miR-5001-5p, hsa-miR-433-5p, hsa-miR-6847-5p, hsa-miR-5008-3p, hsa-miR-6811-3p,
hsa-miR-335-5p, hsa-miR-6792-3p, hsa-miR-3180, hsa-miR-4489, hsa-miR-203b-3p, hsa-miR-3197, hsa-miR-204-5p, hsa-miR-4277, hsa-miR-4695-3p, hsa-miR-513a-3p, hsa-miR-4492, hsa-miR-3663-5p, hsa-miR-214-3p, hsa-miR-7151-3p, hsa-miR-1247-5p, hsa-miR-6766-3p, hsa-miR-195-5p, hsa-let-7b-5p, hsa-miR-6134, hsa-miR-3680-3p, hsa-miR-552-3p, hsa-miR-7158-3p, hsa-miR-4725-3p, hsa-miR-1270, hsa-miR-218-5p,
hsa-miR-6760-3p, hsa-miR-943, hsa-miR-4671-5p, hsa-miR-548am-3p, hsa-miR-4693-3p, hsa-miR-106b-5p, hsa-miR-6769b-3p, hsa-miR-6736-3p, hsa-miR-4757-5p, hsa-miR-525-3p, hsa-miR-8485, hsa-miR-4428, hsa-miR-128-2-5p, hsa-miR-6836-5p, hsa-miR-3183, hsa-miR-1-3p, hsa-miR-374c-3p, hsa-miR-107, hsa-miR-651-3p, hsa-miR-3154, hsa-miR-6884-3p, hsa-miR-590-3p, hsa-miR-329-3p, hsa-miR-4747-5p, hsa-miR-15a-5p,
hsa-miR-4524b-5p, hsa-miR-544b, hsa-miR-5587-5p, hsa-miR-1234-3p, hsa-miR-6781-5p
